Myocardial Infarction
Homo sapiens, Harmonizome dataset DisGeNET Gene-Disease Associations

Xref MGI. (Human Disease Ontology, DOID_5844)

Link: https://www.disgenet.org/browser/0/1/0/C0027051
Set type: disease
Association: gene-disease associations curated from genetic association studies
Measurement: genetic association by data aggregation from genome-wide association and other genetic association studies

Genes (1646):
A1CF, A2M, AATF, ABCA1, ABCA4, ABCB1, ABCB6, ABCC1, ABCC11, ABCC6, ABCC8, ABCC9, ABCG1, ABCG5, ABCG8, ABO, ABRAXAS2, ACACA, ACACB, ACCS, ACD, ACE, ACE2, ACHE, ACKR3,
ACOT7, ACSL5, ACSL6, ACSS1, ACSS2, ACTA2, ACTB, ACTBL2, ACTG1, ACTG2, ACVR1B, ADA, ADAM10, ADAM17, ADAM8, ADAMTS1, ADAMTS13, ADAMTS7, ADD1, ADGRL3, ADH1B, ADH1C, ADH5, ADIPOQ, ADIPOR1,
ADIPOR2, ADM, ADM2, ADORA1, ADORA2B, ADORA3, ADRA1A, ADRA2B, ADRB1, ADRB2, ADRB3, ADTRP, AGBL2, AGER, AGGF1, AGPAT2, AGRP, AGT, AGTR1, AGTR2, AHR, AHSA1, AHSG, AIDA, AIMP1,
AIMP2, AIRE, AK1, AKAP10, AKAP12, AKR1A1, AKR1D1, AKT1, AKT1S1, AKT2, ALB, ALCAM, ALDH2, ALMS1, ALOX12, ALOX15, ALOX5, ALOX5AP, AMPD1, ANG, ANGPT1, ANGPT2, ANGPTL2, ANGPTL3, ANGPTL4,
ANK2, ANKUB1, ANP32B, ANPEP, ANXA1, ANXA5, ANXA7, AOC1, AOC3, AP3D1, APAF1, APC, APELA, APEX1, APIP, APLN, APLNR, APOA1, APOA2, APOA4, APOA5, APOB, APOC1, APOC2, APOC3,
APOC4, APOD, APOE, APOH, APOL1, APOM, APP, APRT, AQP9, AR, ARC, AREG, ARG1, ARHGEF7, ARPP21, ARR3, ARSA, ARTN, ARVCF, ASCC1, ASIP, ASPA, ASPM, ATAD1, ATF3,
ATF6, ATG5, ATG7, ATL1, ATM, ATN1, ATOH1, ATP10D, ATP1A1, ATP2B1, ATP5F1D, ATP5PF, ATP6AP2, ATR, ATXN1, ATXN2, AURKB, AVP, AVPR1A, AZIN2, AZU1, B2M, B3GNT2, BAAT, BACH1,
BAG3, BAK1, BAX, BAZ1B, BCAP31, BCHE, BCL2, BCL2A1, BCL2L1, BDKRB1, BDKRB2, BDNF, BECN1, BEST1, BFAR, BGN, BHLHE40, BID, BIN1, BIRC5, BMAL1, BMI1, BMP2, BMP6, BMS1,
BNIP3, BNIP3L, BPI, BRAF, BRAP, BRCA1, BRCA2, BRD4, BRINP3, BRS3, BSCL2, BSG, BTBD8, BTK, BTN2A1, BTNL2, C1QTNF5, C1QTNF9, C3, C3AR1, C4A, C4B, C5, C5AR1, C7,
C8A, C8B, C9, CA2, CA3, CACUL1, CACYBP, CAD, CALCR, CALM2, CALR, CAMP, CANX, CARD8, CARM1, CASP1, CASP3, CASP7, CASP8, CASP9, CASR, CAST, CASZ1, CAT, CAV1,
CAV3, CAVIN1, CBS, CCDC63, CCDC93, CCHCR1, CCK, CCL11, CCL19, CCL2, CCL20, CCL21, CCL22, CCL5, CCN2, CCN4, CCNA2, CCND1, CCND2, CCR1, CCR2, CCR3, CCR5, CCR7, CCT2,
CD14, CD151, CD163, CD180, CD27, CD28, CD34, CD36, CD40, CD40LG, CD44, CD46, CD59, CD5L, CD68, CD69, CD93, CDC42, CDC73, CDCA7L, CDCP1, CDH11, CDH13, CDH2, CDK1,
CDKN1A, CDKN1B, CDKN1C, CDKN2A, CDKN2B, CDX2, CEACAM1, CEACAM3, CEACAM5, CEACAM7, CEBPD, CELF1, CELF4, CELSR2, CENPC, CEP19, CETP, CFAP97, CFB, CFH, CFL1, CFLAR, CFTR, CGAS, CHAT,
CHDH, CHGA, CHI3L1, CHP1, CHRM3, CHRNA4, CHRNA5, CHUK, CIITA, CITED4, CKB, CKM, CKMT2, CLCN1, CLDN5, CLEC16A, CLEC4E, CLEC6A, CLIP2, CLOCK, CLU, CMA1, CNNM2, CNP, CNPY2,
CNR1, CNR2, COL13A1, COL18A1, COL1A1, COL1A2, COL3A1, COL4A1, COL4A2, COL4A3, COL5A2, COL6A5, COMMD3-BMI1, COMMD7, COMP, COMT, COQ5, COX5A, COX8A, CP, CPA3, CPA4, CPB2, CPLX2, CPOX,
CPSF4, CPT1A, CPT2, CR1, CREB1, CREBZF, CREG1, CREM, CRK, CRMP1, CRP, CRX, CRY2, CSF2, CSF3, CSH1, CSH2, CSNK2A1, CSNK2B, CST2, CST3, CTNNB1, CTSB, CTSD, CTSE,
CTSG, CTSK, CTSZ, CUL9, CX3CL1, CX3CR1, CXADR, CXCL1, CXCL10, CXCL12, CXCL16, CXCL2, CXCL6, CXCL8, CXCL9, CXCR1, CXCR2, CXCR3, CXCR4, CXCR5, CXCR6, CYBA, CYBB, CYP11B1, CYP11B2,
CYP17A1, CYP19A1, CYP1A1, CYP1A2, CYP1B1, CYP27A1, CYP2C19, CYP2C8, CYP2C9, CYP2D6, CYP2J2, CYP2R1, CYP3A4, CYP4A11, CYP4F2, CYP4F3, CYP7A1, DAB2, DAB2IP, DAG1, DAPK2, DBH, DBP, DCC, DCN,
DCP1B, DCTN6, DDAH1, DDAH2, DDIT3, DDIT4, DDT, DDX39A, DDX39B, DECR1, DEGS1, DENR, DERL3, DES, DGCR2, DGKZ, DHCR24, DIDO1, DIO3, DIPK2A, DISC1, DLD, DLK1, DMD, DNAI1,
DNAJA3, DNAJC21, DNAJC6, DNALI1, DNASE1, DNM1L, DNMT1, DNMT3A, DNTT, DOT1L, DPP4, DRD1, DSPP, DUOX1, DUOX2, DUSP1, DVL1, DYRK1A, DYRK1B, E2F1, E2F4, EAF2, EARS2, EBI3, ECE1,
ECM1, EDN1, EDN2, EDNRA, EDNRB, EFNA3, EGFR, EGLN1, EGLN3, EGR1, EHMT1, EIF2AK1, EIF2AK4, EIF4A3, EIF4EBP1, ELANE, ELN, ELOVL2, ELOVL4, ELOVL5, ELOVL6, EMC10, EMC8, ENG, ENO1,
ENO2, ENPEP, ENPP1, ENTPD1, EPAS1, EPHB2, EPHB4, EPHX1, EPHX2, EPO, EPOR, EPRS1, ERAL1, ERAP1, ERBB2, ERBB4, ERCC8, ERFE, ERGIC1, ESR1, ESR2, ESRRA, ETV2, EZH2, F10,
F11, F13A1, F13B, F2, F2R, F2RL1, F3, F5, F7, F9, FABP2, FABP3, FABP4, FADS2, FAIM2, FANCD2, FAP, FAS, FAT1, FBN1, FBP1, FBXO32, FCAR, FCGR2A, FCGR3A,
FCGR3B, FCN1, FCN2, FCN3, FEM1A, FER, FERMT3, FES, FGA, FGB, FGF1, FGF16, FGF18, FGF2, FGF23, FGF9, FGFR1, FGFR3, FGG, FHL5, FIS1, FLNA, FLT1, FLT4, FN1,
FNDC5, FOLH1, FOLR1, FOLR2, FOS, FOXM1, FOXO1, FOXO3, FOXO4, FPR1, FPR2, FSD1, FSD1L, FST, FSTL1, FTO, FUBP1, FUS, FUT4, FUT7, FXN, FYN, FZD1, FZD2, FZD4,
FZD7, G6PD, GABPA, GAL, GAL3ST1, GAP43, GARS1, GAS6, GAST, GATA3, GATA4, GC, GCA, GCG, GCGR, GCH1, GCKR, GCLC, GCLM, GDE1, GDF1, GDF10, GDF11, GDF15, GFAP,
GFPT2, GGT1, GH1, GHRH, GHRL, GHSR, GIPR, GJA1, GJA4, GJA5, GJC1, GLA, GLI3, GLO1, GLP1R, GLRA2, GLRX2, GNB3, GNLY, GOLGA4, GOLGA6A, GOSR1, GOSR2, GP1BA, GP6,
GPER1, GPI, GPLD1, GPNMB, GPR135, GPR151, GPR160, GPR162, GPR17, GPR42, GPR65, GPRC6A, GPT, GPX1, GPX4, GRAP2, GRB2, GREM2, GRIA1, GRK2, GRK4, GSK3B, GSN, GSR, GSTK1,
GSTM1, GSTM2, GSTO1, GSTP1, GSTT1, GTF2I, GTF2IRD1, GUCY1A1, GUCY1B1, GYS1, GZMB, HABP2, HADH, HAMP, HAVCR1, HBEGF, HDAC1, HDAC4, HDAC6, HDAC7, HFE, HFM1, HGD, HGF, HHEX,
HHIPL1, HIC1, HIF1A, HLA-B, HLA-C, HLA-DMB, HMCN1, HMGA1, HMGB1, HMGB2, HMGCR, HMOX1, HNRNPUL1, HP, HPGDS, HPSE, HPSE2, HRG, HSD11B1, HSD11B2, HSF1, HSP90AA1, HSPA12B, HSPA14, HSPA1A,
HSPA1B, HSPA1L, HSPA4, HSPA5, HSPA9, HSPB1, HSPB2, HSPB3, HSPB6, HSPB7, HSPD1, HTR1D, HTR2A, ICAM1, ICAM3, ID2, IER3, IFI27, IFNA1, IFNA13, IFNA2, IFNAR1, IFNG, IFNGR2, IGF1,
IGF1R, IGF2, IGF2R, IGFBP1, IGFBP3, IGFBP4, IGFBP7, IKZF1, IKZF5, IL10, IL11, IL12A, IL12B, IL15, IL17A, IL17D, IL17F, IL18, IL18R1, IL19, IL1A, IL1B, IL1RN, IL22, IL23R,
IL27, IL2RB, IL32, IL33, IL34, IL37, IL38, IL4, IL4R, IL6, IL6R, IL6ST, ILF3, ILK, INHBA, INS, INSIG2, INSRR, INTU, IRF3, IRF5, IRF6, IRF8, ISL1, ISYNA1,
ITGA1, ITGA2, ITGA2B, ITGA3, ITGA6, ITGAM, ITGB1, ITGB2, ITGB3, ITIH3, ITIH4, ITPK1, IVD, JAG1, JAK2, JCAD, JDP2, JPH2, JPH3, JTB, KBTBD7, KCNE1, KCNE2, KCNIP2, KCNJ11,
KCNJ2, KCNK2, KCNMA1, KCNN4, KCNQ1, KDM1A, KDM3A, KDR, KEAP1, KIF2C, KIF3A, KIF6, KIT, KITLG, KL, KLF13, KLF4, KLF9, KLHL27, KLK1, KLK4, KLKB1, KLRC4, KLRC4-KLRK1, KLRK1,
KMT2A, KNG1, KRT1, KRT16, LAD1, LAIR1, LAMA3, LAMP2, LARGE2, LBP, LCAT, LCN2, LCP1, LCT, LDHA, LDLR, LDLRAP1, LEP, LEPR, LGALS2, LGALS3, LGALS3BP, LGR6, LIF, LIFR,
LILRB1, LIMK1, LIPA, LIPC, LIPE, LIPG, LMNA, LOX, LPA, LPAR2, LPAR3, LPL, LRG1, LRP1, LRP6, LRP8, LRPAP1, LRPPRC, LRRC3B, LRRFIP1, LTA, LTA4H, LTB, LTBP2, LTC4S,
LYN, LYVE1, LZTR1, MAG, MAP1LC3A, MAP1LC3B, MAP2K1, MAP2K6, MAP3K3, MAP3K5, MAP4, MAPK1, MAPK10, MAPK14, MAPK3, MAPK8, MAPKAP1, MAPKAPK5, MAPT, MARCHF10, MARK2, MAS1, MASP1, MAT2B, MB,
MBL2, MBNL1, MCAM, MCCC2, MCL1, MDH2, MDK, MDM2, MED23, MEF2A, MEF2C, MEFV, MEIOSIN, MEIS2, MERTK, MET, METAP1, MFAP1, MFF, MFN2, MGLL, MGP, MIA, MIA3, MICA,
MIF, MITF, MLC1, MLKL, MLX, MME, MMP1, MMP12, MMP13, MMP14, MMP2, MMP3, MMP7, MMP8, MMP9, MMRN1, MOAP1, MOB3C, MOK, MORF4L1, MPI, MPL, MPO, MPRIP, MPZL2,
MRAS, MRE11, MRGPRX1, MRGPRX3, MRGPRX4, MRPS6, MRTFA, MSC, MSRA, MST1, MSTN, MT-CO1, MT-CO2, MT-ND2, MTAP, MTHFD1, MTHFD1L, MTHFR, MTOR, MTR, MTTP, MUC17, MVP, MYBL2, MYD88,
MYDGF, MYH6, MYH7, MYH9, MYLK, MYOCD, NAB1, NAMPT, NANOS3, NBEAL1, NCAM1, NCAPG2, NCOR2, NCR3, NDNF, NDST1, NDUFA2, NEIL3, NENF, NES, NFAT5, NFE2L2, NFKB1, NFKBIA, NFKBIL1,
NGB, NGF, NKX2-5, NLRP3, NOS1, NOS2, NOS3, NOX4, NOX5, NPPA, NPPB, NPPC, NPR1, NPR3, NPY, NR1H3, NR1H4, NR1I2, NR1I3, NR2E3, NR3C1, NR3C2, NR4A1, NRG1, NRG3,
NRIP1, NRP1, NT5E, NTM, NTN1, NTRK2, NUCB2, NUCKS1, NUP210, OGA, OGFOD1, OGG1, OGN, OLR1, OMA1, OPA1, OPRD1, OPRK1, OR10A4, OSGIN1, OSM, OSTN, OXER1, P2RX7, P2RY1,
P2RY12, P2RY2, P4HB, PADI2, PADI4, PAGR1, PAK1, PALLD, PAM, PAPPA, PARP1, PC, PCDH18, PCNA, PCSK1, PCSK2, PCSK9, PCYT1A, PDCD1, PDCD4, PDE3A, PDE4D, PDE5A, PDE8B, PDGFA,
PDGFD, PDGFRA, PDHB, PDK4, PDX1, PDZD2, PEAR1, PEBP1, PECAM1, PELI1, PER2, PER3, PF4, PFN1, PFN2, PGF, PHACTR1, PHGDH, PHLPP2, PI3, PIEZO1, PIGA, PIGQ, PIK3C2G, PIK3CA,
PIK3CB, PIK3CD, PIK3CG, PIM1, PITRM1, PITX3, PKD1, PKN1, PLA1A, PLA2G15, PLA2G1B, PLA2G2A, PLA2G3, PLA2G4A, PLA2G6, PLA2G7, PLAT, PLAU, PLAUR, PLB1, PLCB1, PLCB2, PLCB3, PLCL2, PLD1,
PLEKHO1, PLG, PLN, PLPP3, PML, PMM2, PNMT, POFUT1, POLD1, POLDIP2, PON1, PON2, POSTN, POTEM, POU2F3, PPARA, PPARD, PPARG, PPARGC1A, PPIA, PPID, PPIF, PPIG, PPM1D, PPM1L,
PPP1R11, PPP1R1A, PPP1R42, PPP6R2, PPP6R3, PRF1, PRH1, PRH2, PRKAA1, PRKAA2, PRKAB1, PRKAR1A, PRKCA, PRKCB, PRKCE, PRKD1, PRKN, PRL, PRMT5, PRNP, PROC, PROCR, PROM1, PRORP, PROS1,
PROX1, PRRT2, PSEN1, PSG2, PSMA4, PSMA6, PSMB4, PSMD10, PSMD9, PSRC1, PTBP1, PTBP2, PTEN, PTGDS, PTGER2, PTGER4, PTGES, PTGIS, PTGS1, PTGS2, PTH, PTK2, PTK2B, PTN, PTPN1,
PTPN11, PTPRA, PTPRC, PTPRN2, PTX3, PXDN, PZP, QKI, QTGAL, RAB14, RABGEF1, RAC1, RAD50, RAE1, RAF1, RAMP1, RANBP1, RAP1A, RAPGEF5, RASGRF2, RCAN1, RCBTB1, RECQL5, REG1A, REG4,
REM1, REN, RENBP, RETN, RFC1, RFC2, RGS12, RGS5, RHBDF2, RHOV, RIPK1, RIPK3, RLN2, RMDN1, RMDN2, RMDN3, RNASE1, RNASE2, RNASE7, RNF13, RNF19A, ROPN1L, ROS1, RPGR, RPS19,
RPS20, RPS6KB1, RPSA, RRAD, RTCA, RUNX1, RUNX3, RYR2, RYR3, S100A1, S100A12, S100A4, S100A8, S100A9, S100B, S1PR1, S1PR3, SAA1, SAFB, SARS2, SBDS, SBF1, SCAP, SCARB1, SCG2,
SCN5A, SCNN1A, SCNN1B, SCNN1G, SDC1, SDC4, SEC24D, SELE, SELENBP1, SELENOP, SELL, SELP, SELPLG, SEMA3A, SEMA3F, SEMA6A, SEPTIN1, SEPTIN9, SERPINA3, SERPINA4, SERPINA5, SERPINB2, SERPINC1, SERPIND1, SERPINE1,
SERPINF1, SERPINF2, SERPING1, SESN2, SETD2, SF3A2, SFRP2, SGK1, SGSM3, SH2B1, SH2B3, SHBG, SHH, SIAH2, SIRT1, SIRT2, SIRT3, SIRT4, SIRT6, SLC16A1, SLC25A1, SLC25A20, SLC25A37, SLC26A4, SLC27A1,
SLC27A6, SLC2A1, SLC2A10, SLC2A4, SLC2A6, SLC2A9, SLC30A6, SLC33A1, SLC35A1, SLC4A4, SLC52A1, SLC52A2, SLC5A1, SLC5A2, SLC5A3, SLC5A5, SLC67A1, SLC6A18, SLC6A3, SLC6A4, SLC6A6, SLC6A8, SLC7A8, SLC7A9, SLCO1B1,
SLCO6A1, SLN, SLPI, SMAD1, SMAD2, SMAD3, SMAD4, SMAD7, SMARCA1, SMARCA4, SMN1, SMN2, SMPD1, SMPD2, SMPD4, SMTN, SMUG1, SNAI1, SNRNP70, SNX17, SOAT1, SOCS1, SOCS3, SOD1, SOD2,
SOD3, SORCS2, SORT1, SOSTDC1, SOX9, SP1, SP3, SPAAR, SPARC, SPESP1, SPG7, SPP1, SPRR2A, SPTBN5, SPTLC2, SREBF2, SRP54, SRSF3, SRY, SSTR2, SSTR4, ST3GAL4, ST6GALNAC1, STAB1, STARD7,
STAT3, STAT4, STAT6, STIM1, STING1, STRA6, STX6, STXBP1, STXBP2, SULT1E1, SUMO1, SUV39H1, SYBU, TAC1, TACSTD2, TAF4, TAS2R50, TBC1D9, TBL2, TBPL1, TBX20, TBX3, TBX5, TBXA2R, TBXAS1,
TCF25, TCFL5, TCHP, TCP1, TEK, TENM2, TENM3, TERF2IP, TERT, TET1, TET2, TFAM, TFF1, TFPI, TGFB1, TGFB2, TGFB3, TGFBR1, TGFBR2, TGFBR3, TGM2, TH, THAP5, THBD, THBS1,
THBS2, THBS4, THOC2, THPO, THY1, TICAM2, TIMP1, TIMP2, TIMP3, TIMP4, TINAGL1, TLR2, TLR3, TLR4, TLR7, TLR9, TM6SF2, TM7SF2, TMED5, TMED7, TMED7-TICAM2, TMEM11, TMEM54, TMOD4, TMSB4X,
TMTC3, TNC, TNF, TNFAIP6, TNFRSF11A, TNFRSF11B, TNFRSF12A, TNFRSF14, TNFRSF1A, TNFRSF1B, TNFRSF4, TNFRSF9, TNFSF10, TNFSF11, TNFSF13, TNFSF4, TNNI2, TNNI3, TNNI3K, TNNT2, TNRC6A, TNXB, TOMM70, TP53, TP73,
TPD52, TRA, TRAF3IP2, TRAPPC9, TRDMT1, TREM1, TRIB1, TRIB3, TRIM13, TRPA1, TRPC3, TRPC4, TRPM4, TRPM6, TRPM8, TRPV1, TRPV2, TSC22D3, TSLP, TSPAN10, TSPAN9, TSPO, TTC3, TTN, TTPA,
TTR, TUBGCP2, TUG1, TXN, TXN2, TXNIP, TXNRD1, TXNRD2, TXNRD3, TYR, UBAC2, UBD, UCP2, UCP3, UGGT2, UGT1A1, UHRF1, UTRN, UTS2, UTS2R, VAMP8, VCAM1, VCAN, VDAC1, VDAC2,
VDR, VEGFA, VEGFB, VEGFC, VIM, VIP, VLDLR, VOPP1, VPS33B, VPS51, VWF, WARS1, WARS2, WASF1, WDR12, WIF1, WNK2, WNT1, WNT11, WNT3A, WRN, WT1, WWP2, XBP1, XPO1,
XPR1, XRCC1, XRCC3, XRN1, YAP1, YBX1, YTHDF3, YWHAZ, ZBTB12, ZC3H12A, ZC3H3, ZC3HC1, ZEB1, ZGLP1, ZNF160, ZNF202, ZNF536, ZNF627, ZNF746, ZNF77, ZNRD2
